Organism: Homo sapiens
Source: Enrichr library HuBMAP ASCT plus B augmented w RNAseq Coexpression
Set type: marker genes of a cell type
Resource: https://hubmapconsortium.github.io/ccf-asct-reporter/

Genes (101):
- ACAP1 (ArfGAP with coiled-coil, ankyrin repeat and PH domains 1)
- AOAH (acyloxyacyl hydrolase)
- ARHGAP25 (Rho GTPase activating protein 25)
- ARHGAP30 (Rho GTPase activating protein 30)
- ARHGAP9 (Rho GTPase activating protein 9)
- BIN2 (bridging integrator 2)
- C11orf21 (chromosome 11 open reading frame 21)
- C16orf54 (chromosome 16 open reading frame 54)
- C1orf162 (chromosome 1 open reading frame 162)
- CCL4 (C-C motif chemokine ligand 4)
- CCR2 (C-C motif chemokine receptor 2)
- CCR5 (C-C motif chemokine receptor 5)
- CD2 (CD2 molecule)
- CD244 (CD244 molecule)
- CD247 (CD247 molecule)
- CD300A (CD300a molecule)
- CD300LB (CD300 molecule like family member b)
- CD37 (CD37 molecule)
- CD3E (CD3 epsilon subunit of T-cell receptor complex)
- CD48 (CD48 molecule)
- CD5 (CD5 molecule)
- CD52 (CD52 molecule)
- CD53 (CD53 molecule)
- CEACAM21 (CEA cell adhesion molecule 21)
- CFP (complement factor properdin)
- CLEC12A (C-type lectin domain family 12 member A)
- CLEC4C (C-type lectin domain family 4 member C)
- CST7 (cystatin F)
- CTSW (cathepsin W)
- CXCR3 (C-X-C motif chemokine receptor 3)
- CYTH4 (cytohesin 4)
- CYTIP (cytohesin 1 interacting protein)
- DOK2 (docking protein 2)
- DPEP2 (dipeptidase 2)
- EVI2B (ecotropic viral integration site 2B)
- FCER1G (Fc epsilon receptor Ig)
- FCN1 (ficolin 1)
- FGR (FGR proto-oncogene, Src family tyrosine kinase)
- GAPT (GRB2 binding adaptor protein, transmembrane)
- GBP5 (guanylate binding protein 5)
- GIMAP1 (GTPase, IMAP family member 1)
- GIMAP5 (GTPase, IMAP family member 5)
- GIMAP7 (GTPase, IMAP family member 7)
- GMFG (glia maturation factor gamma)
- GNLY (granulysin)
- GPR65 (G protein-coupled receptor 65)
- GZMA (granzyme A)
- GZMB (granzyme B)
- GZMH (granzyme H)
- HCST (hematopoietic cell signal transducer)
- IL10RA (interleukin 10 receptor subunit alpha)
- IL12RB1 (interleukin 12 receptor subunit beta 1)
- IL16 (interleukin 16)
- IL18RAP (interleukin 18 receptor accessory protein)
- IL2RG (interleukin 2 receptor subunit gamma)
- IL3RA (interleukin 3 receptor subunit alpha)
- ITGAL (integrin subunit alpha L)
- ITGAX (integrin subunit alpha X)
- JAML (junction adhesion molecule like)
- LCP2 (lymphocyte cytosolic protein 2)
- LILRA1 (leukocyte immunoglobulin like receptor A1)
- LILRB1 (leukocyte immunoglobulin like receptor B1)
- LILRB2 (leukocyte immunoglobulin like receptor B2)
- LRRC25 (leucine rich repeat containing 25)
- LST1 (leukocyte specific transcript 1)
- LTB (lymphotoxin beta)
- MNDA (myeloid cell nuclear differentiation antigen)
- MYO1F (myosin IF)
- MYO1G (myosin IG)
- NCF1 (neutrophil cytosolic factor 1)
- NCF1B (neutrophil cytosolic factor 1B (pseudogene))
- NCF1C (neutrophil cytosolic factor 1C (pseudogene))
- NCF4 (neutrophil cytosolic factor 4)
- NKG7 (natural killer cell granule protein 7)
- P2RY10 (P2Y receptor family member 10)
- PARVG (parvin gamma)
- PIK3R5 (phosphoinositide-3-kinase regulatory subunit 5)
- PLEK (pleckstrin)
- PRF1 (perforin 1)
- PSTPIP1 (proline-serine-threonine phosphatase interacting protein 1)
- PTPRC (protein tyrosine phosphatase receptor type C)
- PYHIN1 (pyrin and HIN domain family member 1)
- RASAL3 (RAS protein activator like 3)
- S1PR4 (sphingosine-1-phosphate receptor 4)
- SASH3 (SAM and SH3 domain containing 3)
- SELL (selectin L)
- SIGLEC9 (sialic acid binding Ig like lectin 9)
- SLA (Src like adaptor)
- SLAMF1 (signaling lymphocytic activation molecule family member 1)
- SLAMF6 (SLAM family member 6)
- SNX20 (sorting nexin 20)
- TAGAP (T cell activation RhoGTPase activating protein)
- TBC1D10C (TBC1 domain family member 10C)
- TBX21 (T-box transcription factor 21)
- TIPE2 (TNF alpha induced protein 8 like 2)
- TNFSF8 (TNF superfamily member 8)
- TRAF3IP3 (TRAF3 interacting protein 3)
- TYROBP (transmembrane immune signaling adaptor TYROBP)
- VNN2 (vanin 2)
- WAS (WASP actin nucleation promoting factor)
- ZBP1 (Z-DNA binding protein 1)

Gene set: Plasmacytoid Dendritic Cell (id:512)
